GO term: 7-methylguanosine mRNA capping
Species: Homo sapiens
Database: Gene Ontology annotations
Description: The sequence of enzymatic reactions by which the mRNA 5' cap structure, an inverted 7-methylguanosine linked via a 5'-5' triphosphate bridge (m7G(5')ppp(5')X) to the first transcribed residue, is added to a nascent transcript. Additional methylation can occur on the ribose sugars of the first and second nucleotides adjacent to the m7G nRNA cap. These methylations are often referred to as N6,2'-O-dimethyladenosine (m6,2A) and N6,2'-O-dimethylguanosine (m6,2G), respectively.
Identifier: GO:0006370
Synonyms: 5' mRNA capping; 5'-end mRNA processing; mRNA capping
Parent terms: is a mRNA processing; is a 7-methylguanosine RNA capping
Aspect: biological process
Evidence codes: IBA biological aspect of ancestor; IDA direct assay; IEA electronic annotation; IMP mutant phenotype; TAS traceable author statement

Genes annotated directly (7):
- RAMAC (RNA guanine-7 methyltransferase activating subunit): involved in, IDA PMID:22099306; IDA PMID:27422871; IBA
- RNGTT (RNA guanylyltransferase and 5'-phosphatase): involved in, IDA PMID:9473487; TAS; IEA; IBA
- CMTR2 (cap methyltransferase 2): involved in, IDA PMID:21310715; IBA; IEA
- RAMACL (RNA guanine-7 methyltransferase activating subunit like): involved in, IBA
- NCBP1 (nuclear cap binding protein subunit 1): involved in, IDA PMID:12434151
- RNMT (RNA guanine-7 methyltransferase): involved in, IDA PMID:27422871; TAS PMID:9705270; IMP PMID:9790902; TAS; 2 more
- CMTR1 (cap methyltransferase 1): involved in, IMP PMID:20713356; IDA PMID:21310715; IBA; IEA

Complexes and other annotated entities (1):
- mRNA cap guanine-N7 methyltransferase complex: involved in, IDA PMID:27422871
